Organism: Homo sapiens
Source: miEAA, NPInter mature

microRNAs (10):
- hsa-miR-1291
- hsa-miR-185-3p
- hsa-miR-186-3p
- hsa-miR-193b-3p
- hsa-miR-3116
- hsa-miR-4254
- hsa-miR-4306
- hsa-miR-4644
- hsa-miR-615-3p
- hsa-miR-762

microRNA set: KLHL22
